Organism: Homo sapiens
Source: miEAA, miRWalk Pathways mature

microRNAs (42):
hsa-miR-339-5p, hsa-miR-877-3p, hsa-miR-103a-2-5p, hsa-miR-17-5p, hsa-miR-93-3p, hsa-miR-193b-3p, hsa-miR-106a-5p, hsa-let-7a-3p, hsa-miR-92b-5p, hsa-miR-30a-5p, hsa-miR-324-5p, hsa-miR-335-5p, hsa-miR-342-3p, hsa-miR-124-3p, hsa-miR-26b-5p, hsa-miR-92a-3p, hsa-miR-183-5p, hsa-miR-222-3p, hsa-miR-1-3p, hsa-miR-425-3p, hsa-miR-320a-3p, hsa-miR-27b-3p, hsa-miR-16-5p, hsa-miR-760, hsa-miR-1260b,
hsa-miR-92b-3p, hsa-miR-34a-5p, hsa-miR-7-5p, hsa-let-7a-5p, hsa-miR-615-3p, hsa-miR-122-5p, hsa-miR-423-3p, hsa-let-7b-5p, hsa-miR-99a-5p, hsa-miR-484, hsa-miR-503-5p, hsa-miR-1301-3p, hsa-miR-324-3p, hsa-miR-361-5p, hsa-miR-125a-5p, hsa-miR-28-5p, hsa-miR-125b-5p

microRNA set: WP78 TCA Cycle
